microRNA set: Rbm5
Species: Mus musculus
Database: miEAA, NPInter mature

microRNAs (113):
- mmu-miR-140-5p
- mmu-miR-449b
- mmu-miR-93-5p
- mmu-miR-146a-5p
- mmu-miR-1193-3p
- mmu-miR-181c-5p
- mmu-miR-96-5p
- mmu-miR-181a-5p
- mmu-miR-3064-5p
- mmu-miR-151-3p
- mmu-miR-882
- mmu-miR-344d-3p
- mmu-miR-7220-3p
- mmu-miR-329-3p
- mmu-miR-181b-5p
- mmu-miR-362-5p
- mmu-miR-299a-5p
- mmu-miR-1224-5p
- mmu-miR-30b-5p
- mmu-miR-292a-5p
- mmu-miR-128-3p
- mmu-miR-3085-3p
- mmu-miR-335-5p
- mmu-miR-135a-5p
- mmu-miR-154-5p
- mmu-miR-449a-5p
- mmu-miR-291a-3p
- mmu-miR-410-3p
- mmu-miR-361-5p
- mmu-miR-7670-3p
- mmu-miR-30e-5p
- mmu-miR-384-3p
- mmu-miR-6349
- mmu-miR-22-3p
- mmu-miR-495-3p
- mmu-miR-19b-3p
- mmu-miR-6389
- mmu-miR-378a-3p
- mmu-miR-6370
- mmu-miR-302d-3p
- mmu-miR-342-3p
- mmu-miR-874-3p
- mmu-miR-210-3p
- mmu-miR-30d-5p
- mmu-miR-6540-5p
- mmu-miR-339-5p
- mmu-miR-181d-5p
- mmu-miR-302b-3p
- mmu-miR-721
- mmu-miR-183-5p
- mmu-miR-340-5p
- mmu-miR-6341
- mmu-miR-34c-5p
- mmu-miR-302c-3p
- mmu-miR-31-5p
- mmu-miR-6339
- mmu-miR-486a-5p
- mmu-miR-665-3p
- mmu-miR-146b-5p
- mmu-miR-490-3p
- mmu-miR-379-5p
- mmu-miR-323-3p
- mmu-miR-344e-3p
- mmu-miR-155-5p
- mmu-miR-296-5p
- mmu-miR-182-5p
- mmu-miR-290a-5p
- mmu-miR-196b-5p
- mmu-miR-409-3p
- mmu-miR-29b-3p
- mmu-miR-30c-5p
- mmu-miR-324-5p
- mmu-miR-301a-3p
- mmu-miR-876-5p
- mmu-miR-30a-5p
- mmu-miR-186-5p
- mmu-miR-370-3p
- mmu-miR-411-3p
- mmu-miR-206-3p
- mmu-miR-7a-5p
- mmu-miR-543-3p
- mmu-miR-338-3p
- mmu-miR-138-5p
- mmu-miR-346-5p
- mmu-miR-449c-5p
- mmu-miR-190b-5p
- mmu-miR-1a-3p
- mmu-miR-190a-5p
- mmu-miR-3473a
- mmu-miR-142a-3p
- mmu-miR-682
- mmu-miR-1907
- mmu-miR-6901-5p
- mmu-miR-376b-3p
- mmu-miR-149-5p
- mmu-miR-7b-5p
- mmu-miR-196a-5p
- mmu-miR-377-3p
- mmu-miR-6539
- mmu-miR-6382
- mmu-miR-1192
- mmu-miR-19a-3p
- mmu-miR-295-3p
- mmu-miR-185-5p
- mmu-miR-293-5p
- mmu-miR-294-3p
- mmu-miR-130b-3p
- mmu-miR-452-3p
- mmu-miR-301b-3p
- mmu-miR-29c-3p
- mmu-miR-376c-3p
- mmu-miR-877-5p
- mmu-miR-34b-5p
